# Fibrofolliculoma

Organism: Homo sapiens
Source: DisGeNET, all sources
Class: Neoplastic Process

Score 0.1 to 0.3 (2):
- FLCN (folliculin)
- CHEK2 (checkpoint kinase 2)

Score below 0.1, mostly text-mined (8):
CD34, RB1, VIM, BHD, KRT20, FNIP2, FNIP1, LIAT1

UMLS: C0346011
